Regulator: HNF1A (HNF1 homeobox A)
Species: Homo sapiens
Database: RegNetwork

Targets (585):
OR1B1, KCNJ16, KCND3, PPP1R18, KRT25, CRB3, CDH16, MIR4264, RGS21, TAS2R60, TSHZ1, TFEC, CDX2, MIR4289, CECR3, MIR9-2, KLC4, TEX11, PBX3, MAPK14, MIR5580, DMRTC2, LIMS2, GCH1, MARCKS,
DRAIC, TLE4, FOXA3, ZNF683, PIK3R1, MIR1265, SPATA22, STARD13-AS, SLCO1B1, CYP1A2, KLF9, KCP, CCS, KCNK9, LINC00926, GPR50, FZD8, STK39, OR4C45, CBFA2T2, DMD, SLC26A3, PCDHGA10, NLGN1, FRMD5,
PCDHGB6, SLC39A14, CFAP299, DCDC2, WEE1, UGT2B17, ATP2C1, EPHB3, ELF1, HOXA10, IRF9, POU1F1, WRAP73, APOM, NR1H3, SFTA2, DSCAML1, ZMYND8, MYOG, SLCO1B3, MZT1, HABP2, CA5BP1, NR4A2, DAAM1,
MIR1-2, ARHGEF28, COL4A6, VEGFA, IRX4, AP1S2, PTBP3, CPOX, MEIS2, SYNE4, SPTSSB, MIR4683, NPRL2, CPS1, FERMT3, POU5F1B, P2RX5, TCP11, PHLDB2, DNAJC14, ORC4, HS3ST3A1, LINC00466, KIFC3, AQP4-AS1,
NR2F1-AS1, BAMBI, DPF3, C8A, CSRP1, SLCO4C1, NR2F2, CFI, GPC3, FIBP, NFE2L2, HOXC13, DKK1, NRXN3, SLC6A5, MYRF-AS1, BAG6, LOC100134368, MIR4787, DCAF16, CST13P, HES3, KCNMB2, AQP9, CLCN5,
SLC23A1, TCEA3, CASC8, FGFR4, HAND2-AS1, DZIP1L, LYG1, ASPA, ELAVL4, ADCY6, DISP3, UNC50, TXNDC16, ZRANB2-AS1, WFDC9, SMIM24, PHLDB1, CMSS1, F13A1, VWC2L-IT1, NLGN2, TLE1, VSIG1, FABP1, TMCC2,
SCOC, SLC22A10, CREBBP, SIRAL1, ERRFI1, TTC9C, UGT1A8, SLF2, LOC644656, KRT2, MIR3158-1, TLE3, SLC37A4, IGBP1P1, SELENOS, HOXB2, RCAN2, ANK3, KLHL7-DT, ARHGAP31, NRAS, STAT5B, LAMB1, HS3ST4, FXYD2,
ALB, WDR27, RNASE4, SAT2, UGT1A7, HTR4, MIR3922, MORC4, PROC, GPR39, SPINK5, FOS, LINC00862, C4BPA, IGFBP1, FAM184B, GOLT1A, AKR1C4, FIGN, ZFAT, ADD3, TBC1D1, MIR4673, SLC35G1, BATF2,
LGALS2, PRDM13, OVCH2, LINC01426, ELP5, UBE2H, TLCD1, LOC100506368, LINC01551, SERPINA1, MIR4668, TFAP2A-AS1, GAREM1, LINC03042, TP53INP2, MSS51, CLBA1, GATA5, LOC643542, RWDD3, NPFFR2, HNF1A, E2F3, CREB5, CXorf65,
CLTRN, PARD3B, EP300, SEMA5A, PCDHGB3, RNF182, AMMECR1, DOCK3, FGF12, TMEM253, DPP10, SATB1, SLC22A9, DHX36, SPINK1, GUCY2GP, TMEM52B, ENOX1, C8orf44, PRICKLE1, PPARA, PLEKHG3, STT3B, UGT1A10, TAF9,
UGT1A1, RAG1, GABRD, PKHD1, CBLN4, PLPP6, CXXC4, SNX4, FOXC1, GUCA2B, ATP5MG, EPHA7, IHH, SMOC1, PPFIA2, PLA1A, LPP, OLFM4, MIR4795, CXCR2P1, SDSL, RAI14, TP53AIP1, PAK4, LOC100131626,
PUF60, MKLN1, CMTR2, SLC13A1, MIR608, HNF1B, SNX21, LMO7, CDH17, ZFHX4-AS1, CNTN1, UBE2E1, EFCAB5, LIMCH1, ZNF536, CDC42BPA, DAD1, UTP4, GALNT7, LAMTOR5, RAD9B, ZFYVE1, RNF186, ESRRG, USP3,
PCSK9, CLDN2, YY2, P2RX5-TAX1BP3, TINAG, SCML1, RAB3IP, GC, LTBP1, MIR621, PCCA-AS1, STAT3, PPIEL, EIF1AX, LINC01532, EMX2, MARCHF10, NAPSB, TERB1, BRWD3, PANX3, MYO1C, DNAI4, THTPA, IGSF11,
AGA, G6PC1, SNORD66, ATP6V1G2-DDX39B, LINC00705, SMDT1, SEMA3A, TES, UGT1A9, CCDC167, SPON1, CNTFR, GUCA2A, KLRG2, MIR3131, OR8H3, CPT1B, CUEDC1, ACAT2, CHRD, GNA12, VMO1, RREB1, AMELX, KCNQ5-AS1,
ANGPTL8, LTAP1, VCPKMT, LOC642366, ARHGAP26-AS1, TNS1, TRPS1, IBTK, GPX2, NMNAT2, DDC, CAPN11, SLCO4A1, SERPINF2, GNE, FAM76B, CLCF1, RNU6-16P, LYRM9, LEFTY2, DDX6, EGLN2, ID4, LCT, TBL1X,
NR1H4, PRDM12, AMBP, NRCAM, ALDH1A2, HNF4A, SGK2, TYRO3, MAP2, GPX1, EMX2OS, PDE1A, RNU6ATAC, CEBPA, ARRDC3-AS1, LINC01625, VWA7, KCNIP3, TMEM86B, MEG3, ANG, GATA6, KAT2B, TENM1, MIR375,
OR8H1, DNAJC6, ETS2, NCKAP5, LINC-PINT, AFP, LIPC, LNX1-AS2, GJB2, SLC30A8, LFNG, ZNF462, RAB6A, MSANTD3-TMEFF1, MIR548H3, HDAC9, AHCYL2, CNKSR3, BCR, PER1, AHCTF1, MCC, MIR4513, VGLL3, HCCAT5,
PPP4R3C, TBXAS1, LMBRD2, FHL1, TTR, VEPH1, ERMP1, CRLF1, PPP1R10, PCDH9, DLG2, TMEM72, C1orf116, EEF1A2, KLHL5, KDM3A, TMBIM6, POU4F1, TMCO5A, KANSL1-AS1, SP9, TAGAP, OTX1, C8orf44-SGK3, CRP,
PCDHB12, RETN, MDH2, TM4SF1, CSPG4, MIR802, MIR9-2HG, GJB1, PRODH2, POU2F1, STEAP2, HGFAC, HSPE1-MOB4, NEMP2, RHBG, MYCN, APOH, DHRS2, LOC100506585, LYPD6B, ZBTB44, ALX3, ATP6V1G2, CPNE1, FGD3,
NT5E, MET, DACT1, PPFIBP2, TMPRSS11E, UPP2, HAO1, MIR4497, RNF111, PCDH1, HOXA3, HSPE1, AFM, ZEB2, MESD, DMTN, MSTN, LINC00853, SERPINA7, MYBPHL, GPR101, SLC12A1, BTG4, TBX2, CDH1,
KRT222, RASSF7, DSCAM-AS1, KLHL28, PITRM1, COL4A3, PCDHB13, PHF21A, MIR1260B, SUPT16H, UMOD, SLC25A5-AS1, CHST15, SIRT3, SLC7A13, METTL6, HOXA10-HOXA9, UGT2B7, MIR568, TMEM252, KBTBD12, TREX2, NFATC4, SMC6, FBXL22,
RBMX2, TTC36, CDC42EP4, CHD1, MST1L, SLC25A25, HRK, MTTP, ALDOB, DDAH1, PCBD1, RAC3, PCDH20, NFIB, TRIM54, LCE3A, EGOT, SHB, SRC, ANKS1B, CACNA2D3-AS1, SHQ1, SPATA46, EIF2AK1, CLIC1,
LRRC19, ZC3H11D, FOXP2, NAGS, HNF4G, HEY1, NBEA, KCNQ1DN, GRK5, RBM26-AS1, TCF4, TIFA, WBP4, PDGFRA, SEMA4G, AGR2, CALCR, S100G, TTLL6, SLC44A1, LINC00900, LRRC69, MYL2, SCAI, RAB38,
MCU, LINC-ROR, CES5A, HOXA1, SHKBP1, MIR103B2, LINC00052, PPARGC1A, CALB2, CTNNB1
